RARA (retinoic acid receptor alpha)
Homo sapiens, ChEA3 tissue library, all tissues

Content: genes co-expressed with the factor in samples of this tissue

Co-expressed genes (300):
FMNL1, FAM157A, VSIR, ADAM8, WAS, NFAM1, ABTB1, MYO1F, NBEAL2, ARRB2, ZDHHC18, NADK, ARAP1, FBRS, RP11-206L10.2, LRCH4, VASP, FPR1, GLT1D1, SPI1, LILRB3, EFHD2, MMP25, CTDSP1, CXCR1,
ADGRE5, FCN1, CEACAM3, GMIP, XPO6, GPSM3, TGFB1, TNFRSF10C, R3HDM4, LRRC25, SMAP2, ARHGAP45, NCF1B, CFP, GNAI2, THEMIS2, SBNO2, GRK6, SLC12A9, GRK2, PREX1, CSF2RB, TRAPPC14, FRAT1, SECTM1,
APOBR, CSF3R, PHOSPHO1, HLA-B, TCIRG1, ARHGAP27, MBOAT7, HCK, LRP10, CXCR2, ADGRG3, CSNK1G2, ITGAX, FGR, NCF1, SHKBP1, STAT6, SIGLEC5, RXRA, CSK, SELPLG, PPP1R18, AP5B1, TREML2, RASGRP4,
ATG16L2, ARHGEF1, HLA-C, ICAM3, FKBP8, FGD3, CORO1A, KDM6B, P2RY13, ZYX, SIRPB1, ALOX5, PRKCD, ARHGAP30, DHX34, TYK2, LILRA1, IL17RA, STK40, ABCA7, STXBP2, RIN3, PLCB2, AKNA, NCF2,
PACS1, MED25, AC018755.18, YPEL3, EVI2B, MAP3K3, ELF4, HLA-A, RP11-848G14.5, GNB2, C5AR1, HLA-E, MOB3A, PIK3CD, WDTC1, DPEP2, RNF166, DOK3, PRMT2IP, LSP1, LFNG, TREM1, ARHGAP9, FPR2, DYSF,
SH3BP1, RGS14, HRH2, EHBP1L1, UNC13D, CD300LB, SUN2, COTL1, MSRB1, ARHGAP4, CHST15, LILRA2, ZNF865, NCF1C, SIRPB2, NCF4, PPP1R12C, PROK2, CDC42SE1, PXN, NOD2, OSCAR, SIPA1, LILRA6, IFITM2,
CYTH4, OGFR, PPM1M, C10orf105, PHC2, RP4-669L17.8, IMPDH1, PBX2, TMEM127, BCL6, RNF44, SIGLEC14, CCDC88B, ZNF467, FFAR2, ADGRE3, CCR3, SIRPD, TNFRSF1B, SAP25, CYTH1, FCGR3B, MCL1, PTAFR, HCLS1,
DNM2, TLR2, ELL, IL6R, VNN2, RPS6KA1, RHOG, SIGLEC9, MAP3K11, EML3, SLC11A1, PPP1R9B, LITAF, PLEKHO2, DCAF15, TNFRSF1A, GTF2IP20, BCL3, FLOT2, TLR9, KIAA0040, MYO9B, PTPN6, TFEB, TTC7A,
LAPTM5, TLR8, PILRA, STAT5B, ZNF646, REXO1, CPPED1, PLBD1, NPEPL1, AQP9, CRTC2, DENND4B, RELT, LLNLF-173C4.2, MNDA, TFE3, PSTPIP1, RASSF5, HK3, WIPF1, PIK3R5, TNFRSF14, APBB1IP, LYN, TRIM25,
SLC45A4, FRAT2, MBD6, ANAPC2, MYD88, JAML, ARAP3, MAPKAPK2, CAMTA2, LILRB2, ARHGEF2, PPP6R1, MPEG1, ZMYND15, TMEM71, GAK, SLC46A2, PARP10, RAB35, CIC, ANXA11, CTSS, SF1, KLF13, CLASRP,
APOBEC3A, C19orf38, KLF2, GRINA, ST6GALNAC2, MGRN1, CCDC9, AKT1, ZNF316, ATG2A, MXD1, TEPSIN, MARK2, RASGRP2, MGAT1, FAM53B, LASP1, RASSF2, SEPTIN9, TMEM259, LCP1, S100A9, TESK1, RAB43, S1PR4,
AOAH, RIPOR2, IQSEC1, AP2A1, MSL1, CORO7, TYMP, ATP2A3, TLE3, STX11, NLRC5, CLEC7A, ARHGAP25, UPF1, SSH2, AP5Z1, TXNIP, CYBC1, PNPLA6, UNC93B1, CYBA, RGL2, RNF149, KDM2A, ATXN7L3
